Organism: Dictyostelium discoideum
Source: Gene Ontology annotations
Aspect: molecular function
Evidence codes: IBA biological aspect of ancestor; IEA electronic annotation; ISS sequence or structural similarity

Genes annotated directly (2):
- mcm5 (MCM family protein): enables, IEA
- orcD: enables, ISS; IBA

Genes annotated directly: enables, IBA (7):
- cdc45 (cell division cycle protein 45)
- DDB_G0275983 (hypothetical protein)
- orcA
- orcB
- orcC
- orcE
- polA1 (DNA polymerase alpha catalytic subunit)

GO term: DNA replication origin binding
Binding to a DNA replication origin, a unique DNA sequence of a replicon at which DNA replication is initiated and proceeds bidirectionally or unidirectionally.
Identifier: GO:0003688
Parent terms: is a sequence-specific double-stranded DNA binding
